Organism: Mus musculus
Source: Gene Ontology annotations
Aspect: biological process
Evidence codes: IEA electronic annotation; IMP mutant phenotype; ISO sequence orthology

Genes annotated directly (10):
- Siah3 (siah E3 ubiquitin protein ligase family member 3): involved in, ISO
- Dnaja1 (DnaJ heat shock protein family (Hsp40) member A1): involved in, IEA; ISO
- Hsph1 (heat shock 105kDa/110kDa protein 1): acts upstream of or within, IMP PMID:16857185
- Nol3 (nucleolar protein 3 (apoptosis repressor with CARD domain)): involved in, ISO
- Mapt (microtubule-associated protein tau): involved in, ISO
- Lrrk2 (leucine-rich repeat kinase 2): involved in, IEA; ISO
- Bag4 (BCL2-associated athanogene 4): involved in, IEA; ISO
- Sirt4 (sirtuin 4): involved in, ISO; IEA
- Bag3 (BCL2-associated athanogene 3): involved in, ISO; IEA
- 4930550C14Rik (RIKEN cDNA 4930550C14 gene): involved in, IMP PMID:30059978

GO term: negative regulation of protein localization to mitochondrion
Any process that stops, prevents or reduces the frequency, rate or extent of protein localization to mitochondrion.
Identifier: GO:1903748
Parent terms: is a regulation of protein localization to mitochondrion; is a negative regulation of protein localization
Regulates: negatively regulates protein localization to mitochondrion
